Organism: Saccharomyces cerevisiae S288C
Source: Gene Ontology annotations
Aspect: biological process
Evidence codes: EXP inferred from experiment; NAS non-traceable author statement

Genes annotated directly (8):
- CMD1 (calmodulin): involved in, NAS PMID:15872084
- CNM67 (Cnm67p): involved in, NAS PMID:15872084
- SPC110 (Spc110p): involved in, NAS PMID:15872084
- SPC29 (Spc29p): involved in, NAS PMID:15872084
- SPC42 (Spc42p): involved in, NAS PMID:15872084
- SPC97 (gamma-tubulin-complex subunit SPC97): involved in, EXP PMID:24161932
- SPC98 (Spc98p): involved in, EXP PMID:24161932
- TUB4 (gamma-tubulin): involved in, EXP PMID:24161932

Complexes and other annotated entities (3):
- Gamma tubulin small complex: involved in, EXP PMID:24161932
- Spindle pole body central plaque complex: involved in, NAS PMID:15872084
- Spindle pole body intermediate layer 2 complex: involved in, NAS PMID:15872084

GO term: regulation of microtubule nucleation
Any process that modulates the rate, frequency or extent of microtubule nucleation. Microtubule nucleation is the 'de novo' formation of a microtubule, in which tubulin heterodimers form metastable oligomeric aggregates, some of which go on to support formation of a complete microtubule. Microtubule nucleation usually occurs from a specific site within a cell.
Identifier: GO:0010968
Parent terms: is a regulation of microtubule polymerization
Regulates: regulates microtubule nucleation
Child terms with annotated genes: positive regulation of microtubule nucleation (1)
